# MARROW CELL

Organism: Homo sapiens
Source: Enrichr library TISSUES Curated 2025
Set type: genes or proteins expressed in a tissue or cell type
Resource: https://tissues.jensenlab.org/Search

Genes (96):
- LILRB2 (leukocyte immunoglobulin like receptor B2)
- LTC4S (leukotriene C4 synthase)
- CD44 (CD44 molecule (IN blood group))
- IL1B (interleukin 1 beta)
- PPBP (pro-platelet basic protein)
- ATP10D (ATPase phospholipid transporting 10D (putative))
- CD27 (CD27 molecule)
- PARG (poly(ADP-ribose) glycohydrolase)
- CCL17 (C-C motif chemokine ligand 17)
- LITAF (lipopolysaccharide induced TNF factor)
- BANP (BTG3 associated nuclear protein)
- TLR2 (toll like receptor 2)
- EPB42 (erythrocyte membrane protein band 4.2)
- BLVRB (biliverdin reductase B)
- CLIP1 (CAP-Gly domain containing linker protein 1)
- LY86 (lymphocyte antigen 86)
- ADAM17 (ADAM metallopeptidase domain 17)
- LILRB4 (leukocyte immunoglobulin like receptor B4)
- CXCL3 (C-X-C motif chemokine ligand 3)
- CCRL2 (C-C motif chemokine receptor like 2)
- OAS3 (2'-5'-oligoadenylate synthetase 3)
- KIF20B (kinesin family member 20B)
- FPR2 (formyl peptide receptor 2)
- TXN2 (thioredoxin 2)
- DCSTAMP (dendrocyte expressed seven transmembrane protein)
- NFKBIA (NFKB inhibitor alpha)
- CXCR4 (C-X-C motif chemokine receptor 4)
- RC3H2 (ring finger and CCCH-type domains 2)
- CEACAM1 (CEA cell adhesion molecule 1)
- CXCL1 (C-X-C motif chemokine ligand 1)
- CXCL5 (C-X-C motif chemokine ligand 5)
- SIRPA (signal regulatory protein alpha)
- EPB41 (erythrocyte membrane protein band 4.1)
- LY6E (lymphocyte antigen 6 family member E)
- SCO2 (synthesis of cytochrome C oxidase 2)
- IFNAR2 (interferon alpha and beta receptor subunit 2)
- TNIP3 (TNFAIP3 interacting protein 3)
- ARIH1 (ariadne RBR E3 ubiquitin protein ligase 1)
- CYSLTR1 (cysteinyl leukotriene receptor 1)
- NFKBIL1 (NFKB inhibitor like 1)
- SIGLEC1 (sialic acid binding Ig like lectin 1)
- TNFSF13B (TNF superfamily member 13b)
- C1QA (complement C1q A chain)
- SRP19 (signal recognition particle 19)
- HPGDS (hematopoietic prostaglandin D synthase)
- MATK (megakaryocyte-associated tyrosine kinase)
- EGFL7 (EGF like domain multiple 7)
- CD300LD (CD300 molecule like family member d)
- OASL (2'-5'-oligoadenylate synthetase like)
- ZFPM1 (zinc finger protein, FOG family member 1)
- HCAR3 (hydroxycarboxylic acid receptor 3)
- RUNX1 (RUNX family transcription factor 1)
- TREM1 (triggering receptor expressed on myeloid cells 1)
- TLR4 (toll like receptor 4)
- PDE4A (phosphodiesterase 4A)
- CCL23 (C-C motif chemokine ligand 23)
- HHEX (hematopoietically expressed homeobox)
- PRCC (proline rich mitotic checkpoint control factor)
- LILRA6 (leukocyte immunoglobulin like receptor A6)
- PSEN1 (presenilin 1)
- CCR1 (C-C motif chemokine receptor 1)
- MT1H (metallothionein 1H)
- MED15 (mediator complex subunit 15)
- CTSG (cathepsin G)
- TOR2A (torsin family 2 member A)
- DMTN (dematin actin binding protein)
- FCAR (Fc alpha receptor)
- CXCL9 (C-X-C motif chemokine ligand 9)
- IRF8 (interferon regulatory factor 8)
- C1QC (complement C1q C chain)
- SERPINB2 (serpin family B member 2)
- GP6 (glycoprotein VI platelet)
- VSTM1 (V-set and transmembrane domain containing 1)
- ADD2 (adducin 2)
- ARG2 (arginase 2)
- DUSP7 (dual specificity phosphatase 7)
- DAZAP2 (DAZ associated protein 2)
- TINAGL1 (tubulointerstitial nephritis antigen like 1)
- TFE3 (transcription factor binding to IGHM enhancer 3)
- CCL24 (C-C motif chemokine ligand 24)
- CLEC10A (C-type lectin domain containing 10A)
- ADD1 (adducin 1)
- FBP1 (fructose-bisphosphatase 1)
- PIK3C2B (phosphatidylinositol-4-phosphate 3-kinase catalytic subunit type 2 beta)
- MAP3K11 (mitogen-activated protein kinase kinase kinase 11)
- CD300E (CD300e molecule)
- MARK3 (microtubule affinity regulating kinase 3)
- PTK2B (protein tyrosine kinase 2 beta)
- GPR171 (G protein-coupled receptor 171)
- CCR3 (C-C motif chemokine receptor 3)
- RUVBL1 (RuvB like AAA ATPase 1)
- NFKBIZ (NFKB inhibitor zeta)
- CLEC17A (C-type lectin domain containing 17A)
- RHCE (Rh blood group CcEe antigens)
- CXCL11 (C-X-C motif chemokine ligand 11)
- ZNF785 (zinc finger protein 785)
